Disease: Charcot-Marie-Tooth disease axonal type 2S
Species: Rattus norvegicus
Database: Rat Genome Database disease ontology annotations
Description: A Charcot-Marie-Tooth disease type 2 that has material basis in homozygous or compound heterozygous mutation in the IGHMBP2 gene on chromosome 11q13.
Identifier: DOID:0110171
Synonyms: autosomal recessive axonal Charcot-Marie-Tooth type 2S; CHARCOT-MARIE-TOOTH DISEASE, AXONAL, AUTOSOMAL RECESSIVE, TYPE 2S; Charcot-Marie-Tooth disease type 2S; Charcot-Marie-Tooth neuropathy, type 2S; CMT2S
Parent terms: is a Charcot-Marie-Tooth disease type 2; is a autosomal recessive disease
Evidence codes: ISO sequence orthology; ISS sequence or structural similarity

Genes annotated directly (1):
- Ighmbp2 (immunoglobulin mu DNA binding protein 2): ISO from OMIM; ISO from ClinVar PMID:11528396; ISS from MouseDO
